Organism: Bos taurus
Source: Gene Ontology annotations
Aspect: molecular function
Evidence codes: IEA electronic annotation; ISS sequence or structural similarity

Genes annotated directly (1):
- GPD1: enables, IEA; ISS

GO term: glycerol-3-phosphate dehydrogenase (NAD+) activity
Catalysis of the reaction: NAD+ + sn-glycerol 3-phosphate = dihydroxyacetone phosphate + H+ + NADH.
Identifier: GO:0141152
Synonyms: alpha-glycerol phosphate dehydrogenase (NAD) activity; alpha-glycerophosphate dehydrogenase (NAD) activity; glycerol phosphate dehydrogenase (NAD) activity; glycerol-3-phosphate dehydrogenase (NAD) activity; glycerol-3-phosphate dehydrogenase [NAD+] activity; glycerophosphate dehydrogenase (NAD) activity
Parent terms: is a glycerol-3-phosphate dehydrogenase [NAD(P)+] activity
